Organism: Gallus gallus
Source: miRDB v6.0
Method: targets predicted by MirTarget, scored from 50 to 100; a score above 80 is most likely real

Predicted targets, score 80 to 90 (46):
AIFM2, AK5, ANK3, APLP2, BAZ2B, BLOC1S4, BNC1, CLCN4, CLMP, CREBBP, CRNKL1, DAGLB, DENND4C, DPY19L3, DZIP1L, EIF4E3, FAM107B, FAM120C, FGF6, GPR160, GRIA1, KATNAL1, LOXL2, LPGAT1, MC3R,
MED13, MX1, NTN3, OMA1, PARK2, PIP4K2A, PODXL, PPP2R5E, PQLC1, RAB35, ROBO2, RPS12, SERPINI1, SMYD3, SPA17, SYNE3, TLCD4, TRAM1L1, U2SURP, VWA3A, ZBTB25

Predicted targets, score 90 to 100 (13):
- PCDH17 (protocadherin 17)
- YRDC (yrdC N6-threonylcarbamoyltransferase domain containing)
- MYRFL (myelin regulatory factor like)
- RSL24D1 (ribosomal L24 domain containing 1)
- RAB21 (RAB21, member RAS oncogene family)
- LAPTM5 (lysosomal protein transmembrane 5)
- LOC101748456 (fibronectin type III domain-containing protein 9-like)
- PHPT1L (phosphohistidine phosphatase 1 like)
- CNKSR2 (connector enhancer of kinase suppressor of Ras 2)
- PAWR (pro-apoptotic WT1 regulator)
- RSPH14 (radial spoke head 14 homolog)
- TRMT11 (tRNA methyltransferase 11 homolog)
- ANXA8L1 (annexin A8-like 1)

Transcript models since retired from RefSeq, score 80 or more (51):
- XM_015298603
- XM_015290144
- XM_015276826
- XM_015287663
- XM_015284053
- XM_015287892
- XM_015299252
- XM_417326
- XM_015298594
- XM_015298556
- XM_015290145
- XM_015290140
- XM_015298560
- XM_015284051
- XM_015287611
- XM_015289364
- XM_015290629
- XM_015287612
- XM_015298609
- XM_015283324
- XM_015298528
- XM_015290685
- XM_015283334
- XM_015298573
- XM_015282922
- XM_015290143
- XM_015294747
- XM_015288072
- XM_015298532
- XM_015291181
- XM_015290375
- XM_015288066
- XM_015298628
- XM_015298564
- XM_015280196
- XM_015287610
- XM_015290534
- XM_015278719
- XM_015283320
- XM_015290147
- XM_004944689
- XM_015298548
- XM_015298535
- XM_015291665
- XM_015293756
- XM_015299234
- XM_015290136
- XM_015290139
- XM_003641358
- XM_015298618
- XM_015298613

microRNA: gga-miR-460b-5p
